Organism: Homo sapiens
Source: miEAA, miRPathDB WikiPathways mature

microRNAs (10):
- hsa-miR-203a-5p
- hsa-miR-125b-5p
- hsa-miR-133b
- hsa-miR-452-5p
- hsa-miR-451a
- hsa-miR-203a-3p
- hsa-miR-29b-3p
- hsa-miR-29c-3p
- hsa-miR-143-3p
- hsa-miR-145-5p

microRNA set: Matrix Metalloproteinases
